Organism: Drosophila melanogaster
Source: Gene Ontology annotations
Aspect: biological process
Evidence codes: IDA direct assay; IMP mutant phenotype; NAS non-traceable author statement

Genes annotated directly (13):
- CG42260 (uncharacterized protein): involved in, IMP PMID:31625196
- DAT (Dopamine transporter): involved in, IMP PMID:26687359
- Dop1R1 (Dopamine 1-like receptor 1): involved in, IMP PMID:26687359
- Dop1R2 (Dopamine 1-like receptor 2): involved in, IMP PMID:26687359
- Est-6 (Esterase 6): involved in, IDA PMID:28393888
- Fmr1 (Fragile X messenger ribonucleoprotein 1): involved in, IMP PMID:28366741
- NPF (neuropeptide F): involved in, IMP PMID:28476120
- NPFR (Neuropeptide F receptor): involved in, IMP PMID:28476120
- Obp57a (Odorant-binding protein 57a): involved in, NAS PMID:12213773
- Obp57b (Odorant-binding protein 57b): involved in, NAS PMID:12213773
- Obp57c (Odorant-binding protein 57c): involved in, NAS PMID:12213773
- Obp57d (Odorant-binding protein 57d): involved in, NAS PMID:12213773
- Obp57e (Odorant-binding protein 57e): involved in, NAS PMID:12213773

GO term: response to odorant
Any process that results in a change in state or activity of a cell or an organism (in terms of movement, secretion, enzyme production, gene expression, etc.) as a result of an odorant stimulus. An odorant is any substance capable of stimulating the sense of smell.
Identifier: GO:1990834
Parent terms: is a response to chemical
